Gene list: conduct disorder
Species: Homo sapiens
Database: Harmonizome dataset GWASdb SNP-Disease Associations
Description: A specific developmental disorder marked by a pattern of repetitive behavior wherein the rights of others or social norms are violated. (Human Disease Ontology, DOID_12995)
Link: http://jjwanglab.org/gwasdb/gwasdb2/gwasdb2/go_trait/DOID:12995
Set type: disease
Association: gene-disease associations by manual GWAS curation
Measurement: genetic association by data aggregation from genome-wide association and other genetic association studies

Genes (30):
HMGA2 C1QTNF7 SBNO1 PDE10A ARHGAP22 SELPLG RBFOX1 CRHR1 PAWR KIRREL3 ATP8B1 SLC6A1 TOX2 ERCC4 MFHAS1 RIT1 MYRFL PKD1L2 PKD1L3 PPM1K NOAZFP CC2D2A LOC100652824 NBAS CELF2
RGL1 ZBTB16 LOC100506974 FHIP1A KCND3
